Organism: Candida parapsilosis CDC317
Source: Gene Ontology annotations
Aspect: molecular function
Evidence codes: IEA electronic annotation

Genes annotated directly (1):
- KGD2 (alpha-ketoglutarate dehydrogenase): enables, IEA

GO term: dihydrolipoyllysine-residue succinyltransferase activity
Catalysis of the reaction: N(6)-[(R)-dihydrolipoyl]-L-lysyl-[2-oxoglutarate dehydrogenase complex component E2] + succinyl-CoA = N(6)-[(R)-S(8)-succinyldihydrolipoyl]-L-lysyl-[2-oxoglutarate dehydrogenase complex component E2] + CoA.
Identifier: GO:0004149
Synonyms: dihydrolipoamide S-succinyltransferase activity
Parent terms: is a S-succinyltransferase activity; is a catalytic activity, acting on a protein
